Organism: Homo sapiens
Source: Enrichr library HuBMAP ASCT plus B augmented w RNAseq Coexpression
Set type: marker genes of a cell type
Resource: https://hubmapconsortium.github.io/ccf-asct-reporter/

Genes (100):
- ABCA8 (ATP binding cassette subfamily A member 8)
- ABI3BP (ABI family member 3 binding protein)
- ADAMTS5 (ADAM metallopeptidase with thrombospondin type 1 motif 5)
- ADAMTS9 (ADAM metallopeptidase with thrombospondin type 1 motif 9)
- ADAMTSL1 (ADAMTS like 1)
- ADGRF5 (adhesion G protein-coupled receptor F5)
- ADGRL4 (adhesion G protein-coupled receptor L4)
- ANGPTL2 (angiopoietin like 2)
- ANTXR1 (ANTXR cell adhesion molecule 1)
- ASPN (asporin)
- BGN (biglycan)
- BMPR2 (bone morphogenetic protein receptor type 2)
- C1QTNF5 (C1q and TNF related 5)
- C1S (complement C1s)
- CACNA2D1 (calcium voltage-gated channel auxiliary subunit alpha2delta 1)
- CALD1 (caldesmon 1)
- CCDC80 (coiled-coil domain containing 80)
- CDH11 (cadherin 11)
- CLEC14A (C-type lectin domain containing 14A)
- COL12A1 (collagen type XII alpha 1 chain)
- COL14A1 (collagen type XIV alpha 1 chain)
- COL1A2 (collagen type I alpha 2 chain)
- COL3A1 (collagen type III alpha 1 chain)
- COL4A1 (collagen type IV alpha 1 chain)
- COL4A2 (collagen type IV alpha 2 chain)
- COL6A3 (collagen type VI alpha 3 chain)
- CXCL12 (C-X-C motif chemokine ligand 12)
- DCN (decorin)
- DDR2 (discoidin domain receptor tyrosine kinase 2)
- DKK3 (dickkopf Wnt signaling pathway inhibitor 3)
- DLC1 (DLC1 Rho GTPase activating protein)
- DPT (dermatopontin)
- DST (dystonin)
- ECM2 (extracellular matrix protein 2)
- EDNRA (endothelin receptor type A)
- EFEMP1 (EGF-like fibulin extracellular matrix protein 1)
- ELN (elastin)
- FAP (fibroblast activation protein alpha)
- FAT4 (FAT atypical cadherin 4)
- FBN1 (fibrillin 1)
- FBXL7 (F-box and leucine rich repeat protein 7)
- FGF7 (fibroblast growth factor 7)
- FIBIN (fin bud initiation factor homolog)
- FMOD (fibromodulin)
- FNDC1 (fibronectin type III domain containing 1)
- FSTL1 (follistatin like 1)
- GALNT15 (polypeptide N-acetylgalactosaminyltransferase 15)
- GJA1 (gap junction protein alpha 1)
- HTRA1 (HtrA serine peptidase 1)
- IGFBP5 (insulin like growth factor binding protein 5)
- IGFBP7 (insulin like growth factor binding protein 7)
- IL33 (interleukin 33)
- IL6ST (interleukin 6 cytokine family signal transducer)
- ISLR (immunoglobulin superfamily containing leucine rich repeat)
- KCTD12 (potassium channel tetramerization domain containing 12)
- KDR (kinase insert domain receptor)
- LAMA2 (laminin subunit alpha 2)
- LAMA4 (laminin subunit alpha 4)
- LDB2 (LIM domain binding 2)
- LMOD1 (leiomodin 1)
- LTBP2 (latent transforming growth factor beta binding protein 2)
- LUM (lumican)
- MEDAG (mesenteric estrogen dependent adipogenesis)
- MMP2 (matrix metallopeptidase 2)
- MXRA5 (matrix remodeling associated 5)
- MYLK (myosin light chain kinase)
- PALLD (palladin, cytoskeletal associated protein)
- PAMR1 (peptidase domain containing associated with muscle regeneration 1)
- PARD3B (par-3 family cell polarity regulator beta)
- PARVA (parvin alpha)
- PCDH18 (protocadherin 18)
- PDGFRA (platelet derived growth factor receptor alpha)
- PLA2R1 (phospholipase A2 receptor 1)
- PLPP3 (phospholipid phosphatase 3)
- PLSCR4 (phospholipid scramblase 4)
- PODN (podocan)
- POSTN (periostin)
- PRICKLE2 (prickle planar cell polarity protein 2)
- PRKG1 (protein kinase cGMP-dependent 1)
- PRRX1 (paired related homeobox 1)
- PTGFR (prostaglandin F receptor)
- PTPRM (protein tyrosine phosphatase receptor type M)
- RBMS3 (RNA binding motif single stranded interacting protein 3)
- RHOJ (ras homolog family member J)
- ROBO4 (roundabout guidance receptor 4)
- RUNX1T1 (RUNX1 partner transcriptional co-repressor 1)
- SASH1 (SAM and SH3 domain containing 1)
- SGCD (sarcoglycan delta)
- SLIT2 (slit guidance ligand 2)
- SLIT3 (slit guidance ligand 3)
- SSPN (sarcospan)
- SULF1 (sulfatase 1)
- SVEP1 (sushi, von Willebrand factor type A, EGF and pentraxin domain containing 1)
- SYNPO2 (synaptopodin 2)
- TEK (TEK receptor tyrosine kinase)
- TIMP3 (TIMP metallopeptidase inhibitor 3)
- TMEM47 (transmembrane protein 47)
- TNS1 (tensin 1)
- TNS2 (tensin 2)
- UACA (uveal autoantigen with coiled-coil domains and ankyrin repeats)

Gene list: Inh L5-6 Vip Col4A3 (id:337)
